viral hepatitis
Homo sapiens, Harmonizome dataset DISEASES Text-mining Gene-Disease Association Evidence Scores

A hepatitis that involves viral infection causing inflammation of the liver. (Human Disease Ontology, DOID_1884)

Set type: disease
Association: gene-disease associations from automated text-mining of biomedical literature
Measurement: association by text-mining

Genes (229):
HBE1 GOT1 GOT2 F2 AFP IFNA1 FGL2 ABHD14A ALPG ALPP ALPL GGT1 ALB CD4 ASGR2 ASGR1 IFNA2 KCTD9 TNF FTH1 FTL GGT2P CD79A HP IFNL3
TF HPR FASLG HFE PDGFB ADAM32 FBL G6PD IFNL1 RAF1 FBLL1 CLEC2B TGFB1 IFNL2 DGKH STAT1 CLEC3A PNPLA3 CLTC GDA AKR1C2 CLEC10A BCHE UGP2 CP
LYZ TLR3 GPT KRAS F5 HAMP IL2 TTR CLEC4G ERAL1 NT5E CRP PRF1 IL6 IFNB1 TNFRSF1A TIMP1 FN1 HNRNPH3 MX1 INS B2M TNFSF10 SOD2 CLEC9A
F8 CDSN SAG SERPINA1 IGHV3-9 FOXP3 CYP2E1 PLG GOLGA5 CARTPT MARCHF1 KLRK1 SERPINC1 RHOC LAP3 HAL F3 B3GAT1 VWCE ALPI F9 POMC USP18 RPL30 NDRG3
CD69 SOS1 IL1B CAT CYP2D6 IFNAR1 KRT18 CHAC1 HLA-C PSMC3 ACTA1 LRRC3B PCNA THPO GZMB IRF9 TCF12 ADA BICD1 RAI14 IFNA17 RCE1 ICAM1 GPC3 IFNAR2
FCN2 HLA-DRB1 KRT7 NCALD TP53 NT5C LCAT TLR7 PTH APOA1 CYP2D7 PRRC2A ARMC10 SORD THEM5 LEP RIGI IL10RA THBD IFNA5 CD83 GPX1 WAPL STAT4 H1-10
IL10 DEPDC5 CD81 GCG PEX3 CYP1A2 GOLIM4 URGCP GAL PLP2 CYP2A6 TRAP1 TICAM1 HLA-A TRIM37 IFNA21 CX3CL1 KRT19 MMP1 GSTA3 GSTA2 GSTA4 GSTA1 STAT3 ADH4
LTF LPA MET CASR SEPSECS SOCS3 GUSB NAT2 TLR4 AHSG FCRL4 NINJ1 GFER CXCL8 NCAM1 CACNA2D2 CD96 NSD2 CD40 B3GAT2 THAP3 SLC35A2 GPX5 HLA-B UROD
GPX4 TPO CXCL10 RETN IDH2 CCN2 IL4 SYNM CD68 CR1 CDKN1A STAT2 GET4 GZMA H1-5 G6PC1 CD1D HSPG2 TNFRSF1B CHD1 HLA-DPA1 IDH3G TERT IDH3A GPT2
LRRC38 A2M LZTS1 FKBP2
